GO term: G protein-coupled receptor kinase activity
Species: Bos taurus
Database: Gene Ontology annotations
Description: Catalysis of the reaction: ATP + G protein-coupled receptor = ADP + G protein-coupled receptor phosphate.
Identifier: GO:0004703
Synonyms: G protein coupled receptor phosphorylating protein kinase activity; G-protein-coupled receptor phosphorylating protein kinase activity; GPCR phosphorylating protein kinase activity
Parent terms: is a protein serine/threonine kinase activity
Child terms with annotated genes: rhodopsin kinase activity (2)
Aspect: molecular function
Evidence codes: IBA biological aspect of ancestor; IDA direct assay; IEA electronic annotation

Genes annotated directly (2):
- GRK2 (G protein-coupled receptor kinase 2): enables, IDA (has input UniProtKB:P21730; part of desensitization of G protein-coupled receptor signaling pathway) PMID:10508278; IDA (has input UniProtKB:Q16581; part of desensitization of G protein-coupled receptor signaling pathway) PMID:10508278; IDA PMID:15653687; IDA PMID:7761854; 2 more
- GRK3 (G protein-coupled receptor kinase 3): enables, IDA (has input UniProtKB:P21730; part of desensitization of G protein-coupled receptor signaling pathway) PMID:10508278; IDA (has input UniProtKB:Q16581; part of desensitization of G protein-coupled receptor signaling pathway) PMID:10508278; IEA; IBA

Genes annotated directly: enables, IEA (5):
- GRK7 (G protein-coupled receptor kinase 7)
- GRK6 (G protein-coupled receptor kinase 6)
- GRK4 (G protein-coupled receptor kinase 4)
- GRK5 (G protein-coupled receptor kinase 5)
- GRK1 (G protein-coupled receptor kinase 1)
